# Neurohypophyseal diabetes insipidus

Organism: Homo sapiens
Source: Enrichr library Jensen DISEASES
Set type: genes associated with a disease
Resource: http://diseases.jensenlab.org/

Genes (12):
- AVP (arginine vasopressin)
- AVPR2 (arginine vasopressin receptor 2)
- OXT (oxytocin/neurophysin I prepropeptide)
- NODAL (nodal growth differentiation factor)
- SOX3 (SRY-box transcription factor 3)
- CRH (corticotropin releasing hormone)
- POMC (proopiomelanocortin)
- UBOX5 (U-box domain containing 5)
- ZFPL1 (zinc finger protein like 1)
- WFS1 (wolframin ER transmembrane glycoprotein)
- AQP2 (aquaporin 2)
- CLCNKA (chloride voltage-gated channel Ka)
